Compound: LORGLUMIDE
Species: Homo sapiens
Database: Probes & Drugs

Targets (7):
- CCK (cholecystokinin): biochemical pActivity 5.72
- CCKAR (cholecystokinin A receptor): antagonist; biochemical pActivity 7.1
- CCKBR (cholecystokinin B receptor): antagonist; biochemical pActivity 5.5
- LMNA (lamin A/C): biochemical pActivity 5.82
- PTPN11 (protein tyrosine phosphatase non-receptor type 11): biochemical pActivity 4.45
- SLCO1B1 (solute carrier organic anion transporter family member 1B1): cellular pActivity 5.7
- SLCO1B3 (solute carrier organic anion transporter family member 1B3): cellular pActivity 5.57
